regulation of neuron projection development (GO:0010975)
Danio rerio, FishEnrichr library GO Biological Process 2018

Set type: genes annotated to a Gene Ontology biological process

Genes (28):
ngfra, ndel1b, adcyap1a, twf2, adcyap1b, twf1b, ssh1b, cdkl5, rufy3, cdh2, twf2b, ndel1a, camk1b, ssh2a, rtn4ip1, tenm3, pak1, ssh1a, ephb3a, ogg1, scarf1, tenm4, ngfrb, bicdl1, camk1a,
si:ch211-203d1, inpp5jb, ssh2b
